Orthohantavirus tulaense: curated Gene Ontology annotations
Source: UniProt-GOA
Evidence codes: EXP inferred from experiment; ISS sequence or structural similarity

host cell Golgi membrane (cellular component, GO:0044178)
- GP (Envelopment polyprotein): located in, ISS

host cell cytoplasm (cellular component, GO:0030430)
- N (Non-structural protein NS-S): located in, EXP PMID:33478127

host cell endoplasmic reticulum membrane (cellular component, GO:0044167)
- GP: located in, ISS

host cell mitochondrion (cellular component, GO:0033650)
- GP: located in, ISS

host cell nucleus (cellular component, GO:0042025)
- N: located in, EXP PMID:33478127

host cell surface (cellular component, GO:0044228)
- GP: located in, ISS

virion membrane (cellular component, GO:0055036)
- GP: located in, EXP PMID:20219926
